Gene list: dna helicase activity
Species: Homo sapiens
Database: Harmonizome dataset GO Molecular Function Annotations 2015
Description: Catalysis of the reaction: NTP + H2O = NDP + phosphate, to drive the unwinding of a DNA helix. (Gene Ontology, GO_0003678)
Link: http://amigo.geneontology.org/amigo/term/GO:0003678
Set type: molecular function

Genes (49):
GTF2H4, DDX3X, RAD54B, BRIP1, RECQL, RECQL5, RUVBL1, RAD50, SUPV3L1, DDX11, ERCC2, INO80, RUVBL2, XRCC5, CDC45, ASCC3, MCM6, ERCC3, MCM3, IGHMBP2, MRE11, RTEL1, WRN, CHD3, PIF1,
MCM7, SETX, DNA2, MCM4, TWNK, FBH1, CHD1, XRCC6, ERCC8, HELB, CHD4, MCM2, CHD2, BLM, MCM5, ATRX, DHX9, NBN, CHD1L, CHD8, G3BP1, RECQL4, ZRANB3, ERCC6
